Organism: Homo sapiens
Source: GenCC gene-disease validity submissions

Genes (1):
- PRRT2 (proline rich transmembrane protein 2): strong (autosomal dominant, Genomics England PanelApp); strong (autosomal dominant, Labcorp Genetics (formerly Invitae)) PMID:22623405 PMID:22744660

Disease: seizures, benign familial infantile, 2
Identifier: MONDO:0011593
